ADAM18 (Homo sapiens): relations recorded in curated interaction databases

ADAM18 interacts with ADGRG1 (BioGRID) [PMID 33961781]; DHFR2 (BioGRID) [PMID 33961781]; LMF1 (BioGRID) [PMID 33961781]; MPC2 (BioGRID) [PMID 33961781]; NT5C3A (BioGRID) [PMID 33961781]; OAF (BioGRID) [PMID 33961781]; ODR4 (BioGRID) [PMID 33961781]; PACSIN3 (BioGRID) [PMID 33961781]; PCSK9 (BioGRID) [PMID 33961781]; RPS6KA2 (BioGRID) [PMID 33961781]; RPS6KA3 (BioGRID) [PMID 33961781]; SIL1 (BioGRID) [PMID 33961781]; TMX4 (BioGRID) [PMID 33961781]; UFSP2 (BioGRID) [PMID 33961781]; WDR27 (BioGRID) [PMID 33961781].